Structure: cardiovascular system mesenchyme
Species: Mus musculus
Database: Alliance of Genome Resources curated wild-type expression
Identifier: EMAPA:35973
Parent terms: is a embryo mesenchyme; part of cardiovascular system
Child terms with annotated genes: outflow tract mesenchyme (10); heart mesenchyme (37)
Aspect: anatomical structure

Genes expressed here (5):
- Cdh2 (cadherin 2): (TS20, immunohistochemistry) PMID:12865344
- Il3ra (interleukin 3 receptor, alpha chain): (TS19, RT-PCR) PMID:16890157
- Kit (Kit proto-oncogene receptor tyrosine kinase): (TS17, immunohistochemistry) PMID:7537375
- Tgfbi (transforming growth factor, beta induced): (TS19, RNA in situ) PMID:10913330
- Csf2rb (colony stimulating factor 2 receptor, beta, low-affinity (granulocyte-macrophage)): (TS19, RT-PCR) PMID:16890157

Further genes annotated to more specific terms (43):
Acta2, Angpt1, Crabp1, Crabp2, Cxcl12, Dchs1, Erg, Flna, Fn1, Foxc1, H19, Hapln1, Hspg2, Inhba, Isl1, Itgal, Itgam, Itgax, Itgb2, Lhx9, Lrp2, Ltbp1, Lyve1, Mest, Nkx2-5,
Npr3, Osr1, Pcna, Pdpn, Pecam1, Pgk1, Prrx1, Ptprc, Smad9, Sox9, Sumo1, Sumo2, Tbx18, Tcf21, Tgfb1, Thbd, Vcan, Vegfa
